GOBP_NUCLEAR_ENVELOPE_ORGANIZATION
Homo sapiens, MSigDB 2026.2.Hs, GO biological process

nuclear envelope organization

Exact source: GO:0006998

Members (54):
- AKAP8L (A-kinase anchoring protein 8 like)
- ANKLE2 (ankyrin repeat and LEM domain containing 2)
- ATR (ATR checkpoint kinase)
- BANF1 (barrier to autointegration nuclear assembly factor 1)
- BROX (BRO1 domain and CAAX motif containing)
- CDK1 (cyclin dependent kinase 1)
- CHMP1A (charged multivesicular body protein 1A)
- CHMP1B (charged multivesicular body protein 1B)
- CHMP2A (charged multivesicular body protein 2A)
- CHMP2B (charged multivesicular body protein 2B)
- CHMP3 (charged multivesicular body protein 3)
- CHMP4A (charged multivesicular body protein 4A)
- CHMP4B (charged multivesicular body protein 4B)
- CHMP4BP1 (charged multivesicular body protein 4B pseudogene 1)
- CHMP4C (charged multivesicular body protein 4C)
- CHMP5 (charged multivesicular body protein 5)
- CHMP6 (charged multivesicular body protein 6)
- CHMP7 (charged multivesicular body protein 7)
- CTDNEP1 (CTD nuclear envelope phosphatase 1)
- DCTN1 (dynactin subunit 1)
- DES (desmin)
- DMPK (DM1 protein kinase)
- EMD (emerin)
- GPER1 (G protein-coupled estrogen receptor 1)
- LEMD2 (LEM domain nuclear envelope protein 2)
- LMNA (lamin A/C)
- LMNB1 (lamin B1)
- LMNB2 (lamin B2)
- LPIN1 (lipin 1)
- NEK6 (NIMA related kinase 6)
- NEMP1 (nuclear envelope integral membrane protein 1)
- NUP155 (nucleoporin 155)
- NUP93 (nucleoporin 93)
- PADI4 (peptidyl arginine deiminase 4)
- PLK1 (polo like kinase 1)
- PRKCA (protein kinase C alpha)
- PRKCB (protein kinase C beta)
- RCC1 (regulator of chromosome condensation 1)
- REEP3 (receptor accessory protein 3)
- REEP4 (receptor accessory protein 4)
- SIRT2 (sirtuin 2)
- SPAST (spastin)
- TARDBP (TAR DNA binding protein)
- TMEM170A (transmembrane protein 170A)
- TMEM201 (transmembrane protein 201)
- TMEM43 (transmembrane protein 43)
- TOR1A (torsin family 1 member A)
- TOR1AIP1 (torsin 1A interacting protein 1)
- TOR1B (torsin family 1 member B)
- UBE2I (ubiquitin conjugating enzyme E2 I)
- VPS4A (vacuolar protein sorting 4 homolog A)
- VPS4B (vacuolar protein sorting 4 homolog B)
- VRK1 (VRK serine/threonine kinase 1)
- ZMPSTE24 (zinc metallopeptidase STE24)
